# TRAMP-dependent tRNA surveillance pathway

Organism: Caenorhabditis elegans
Source: Gene Ontology annotations
Aspect: biological process
Evidence codes: IBA biological aspect of ancestor

A nuclear tRNA surveillance pathway, dependent on the TRAMP exosome adaptor and the nuclear exosome.

Genes annotated directly: involved in, IBA (6):
- crn-3 (Exosome complex component 10 homolog)
- exos-2 (Exosome complex component RRP4 homolog)
- exos-3 (Exosome complex component RRP40)
- exos-7 (Ribosomal RNA-processing protein 42)
- exos-8 (Ribosomal RNA-processing protein 43)
- exos-9 (Exosome complex component RRP45)

Identifier: GO:0071038
Parent terms: is a nuclear RNA surveillance; is a tRNA surveillance
